Disease: spinocerebellar ataxia 27A
Species: Homo sapiens
Database: Rat Genome Database disease ontology annotations
Description: An autosomal dominant cerebellar ataxia that is characterized by general cerebellar dysfunction manifest as gait disturbances, ataxia, tremor, dysarthria, and gaze-evoked nystagmus and has material basis in heterozygous mutation in the FGF14 gene on chromosome 13q33. Some patients have heterozygous deletions of chromosome 13q33 affecting the FGF14 and ITGBL1 genes, which may thus be considered a contiguous gene deletion syndrome.
Identifier: DOID:0050976
Synonyms: autosomal dominant cerebellar ataxia, FGF14-related; congenital nystagmus 4; congenital nystagmus 4, autosomal dominant; NYS4; SCA27A; spinocerebellar ataxia type 27
Parent terms: is a autosomal dominant cerebellar ataxia; is a congenital nystagmus
Evidence codes: EXP inferred from experiment; IAGP association of genotype and phenotype; ISS sequence or structural similarity

Genes annotated directly (1):
- FGF14 (fibroblast growth factor 14): EXP from CTD PMID:26089778; IAGP from ClinVar; IAGP from OMIM; 6 more
